# SUDHL8

Organism: Homo sapiens
Source: Harmonizome dataset CCLE Cell Line Gene Mutation Profiles
Set type: cell line
Association: gene-cell line associations by mutation of gene in cell line
Measurement: gene mutation by hybrid capture sequencing

cell line derived from haematopoietic_and_lymphoid_tissue (Cancer Cell Line Encyclopedia)

Genes (74):
AAK1, ACACA, ADAM17, ADAM28, ADGRG4, AKAP12, ASPH, ATIC, ATM, BIRC6, BMPR1B, BRAF, CDC7, CDK8, CEP43, CLTCL1, CNTN1, CREB3L2, CREBBP, CXCR2, DKK1, EDNRA, EIF4E, EP300, EPHA6,
ETV1, FAS, FLI1, FLNA, GRIA3, GUCY2C, HIPK4, IL2RA, ILK, INHBA, ITPR2, MAF, MAML2, MAML3, MAP3K1, MAP3K14, MAST4, MN1, MTCL1, MYC, MYO3A, MYO3B, NCAM1, NEK3, NOS3,
NOTCH3, NOTCH4, NPR1, NR1H2, PCDH15, PDZRN4, PGR, PHOX2B, PIK3R4, PRKCA, PRKDC, PTPRC, RECQL4, RPS6KA5, SGK1, SKIL, STK31, STK32A, TEC, TIE1, TP53, TRPS1, TTN, VEGFC
